Flavones
Homo sapiens, Harmonizome dataset CTD Gene-Chemical Interactions

A member of the class of flavonoid with a 2-aryl-1-benzopyran-4-one (2-arylchromen-4-one) skeleton and its substituted derivatives. (Chemical Entities of Biological Interest Ontology, CHEBI_24043)

Link: http://ctdbase.org/detail.go?type=chem&acc=D047309
Set type: chemical
Association: gene-chemical associations by manual literature curation
Measurement: association by literature curation

Genes (8):
- CASP3 (caspase 3)
- ABCG2 (ATP binding cassette subfamily G member 2 (JR blood group))
- AHR (aryl hydrocarbon receptor)
- CYP19A1 (cytochrome P450 family 19 subfamily A member 1)
- BAX (BCL2 associated X, apoptosis regulator)
- CASP8 (caspase 8)
- CASP9 (caspase 9)
- BCL2 (BCL2 apoptosis regulator)
